skeletal muscle cell differentiation
Mus musculus, Gene Ontology annotations

The process in which a relatively unspecialized cell acquires specialized features of a skeletal muscle cell, a somatic cell located in skeletal muscle.

Identifier: GO:0035914
Parent terms: is a cell differentiation; part of skeletal muscle tissue development
Child terms with annotated genes: skeletal muscle satellite cell differentiation (9); skeletal muscle fiber differentiation (8)
Aspect: biological process
Evidence codes: IBA biological aspect of ancestor; IDA direct assay; IEA electronic annotation; IGI genetic interaction; IMP mutant phenotype; ISO sequence orthology; NAS non-traceable author statement

Genes annotated directly (56):
- Bcl9 (B cell CLL/lymphoma 9): acts upstream of or within, IGI with Bcl9l (results in acquisition of features of skeletal muscle myoblast) PMID:19699733; IGI with Wnt3a (results in acquisition of features of skeletal muscle myoblast) PMID:19699733
- Scx (scleraxis scleraxis bHLH transcription factor): acts upstream of or within, IMP PMID:22147266
- Zfp689 (zinc finger protein 689): acts upstream of or within, IMP PMID:22147266
- Nupr1 (nuclear protein transcription regulator 1): acts upstream of or within, IMP PMID:19723804
- Ankrd2 (ankyrin repeat domain 2): acts upstream of or within, IMP PMID:22147266
- Pax3 (paired box 3): involved in, NAS PMID:21556048
- Ankrd1 (ankyrin repeat domain 1): acts upstream of or within, IMP PMID:22147266
- Hlf (HLF transcription factor, PAR bZIP family): acts upstream of or within, IMP PMID:22147266
- Mef2d (myocyte enhancer factor 2D): acts upstream of or within, IMP PMID:22147266
- Lemd3 (LEM domain containing 3): acts upstream of or within, IMP PMID:19720741
- Sox8 (SRY (sex determining region Y)-box 8): acts upstream of or within, IMP PMID:22147266
- Notch1 (notch 1): acts upstream of or within, IMP PMID:22147266
- Myod1 (myogenic differentiation 1): acts upstream of or within, IMP PMID:22147266 | involved in, NAS PMID:21556048; IDA (part of skeletal muscle tissue regeneration) PMID:26658965; IMP (part of skeletal muscle tissue regeneration) PMID:26658965; IBA
- Mef2c (myocyte enhancer factor 2C): acts upstream of or within, IMP PMID:22147266 | involved in, NAS PMID:21556048
- Plagl1 (pleiomorphic adenoma gene-like 1): acts upstream of or within, IMP (results in acquisition of features of sperm) PMID:22147266
- Eomes (eomesodermin): acts upstream of or within, IMP PMID:22147266
- Phox2b (paired-like homeobox 2b): acts upstream of or within, IMP PMID:22147266
- Smyd1 (SET and MYND domain containing 1): acts upstream of or within, IMP PMID:22147266
- Ankrd33 (ankyrin repeat domain 33): acts upstream of or within, IMP PMID:22147266
- Myf5 (myogenic factor 5): acts upstream of or within, IMP PMID:22147266 | involved in, IBA
- Asb2 (ankyrin repeat and SOCS box-containing 2): acts upstream of or within, IMP PMID:22147266
- Snw1 (SNW domain containing 1): acts upstream of or within, IMP PMID:22147266
- Klhl40 (kelch-like 40): involved in, IEA
- Cops2 (COP9 signalosome subunit 2): acts upstream of or within, IMP PMID:22147266
- Foxn2 (forkhead box N2): acts upstream of or within, IMP PMID:22147266
- Gtf3c5 (general transcription factor IIIC, polypeptide 5): acts upstream of or within, IMP PMID:22147266
- Med20 (mediator complex subunit 20): acts upstream of or within, IMP PMID:22147266
- Hivep3 (human immunodeficiency virus type I enhancer binding protein 3): acts upstream of or within, IMP PMID:22147266
- Rb1 (RB transcriptional corepressor 1): acts upstream of or within, IMP PMID:22147266
- Fos (Fos proto-oncogene, AP-1 transcription factor subunit): acts upstream of or within, IMP PMID:22147266
- Myc (Myc proto-oncogene, bHLH transcription factor): acts upstream of or within, IMP (results in acquisition of features of myotube) PMID:22147266
- Pax5 (paired box 5): acts upstream of or within, IMP PMID:22147266
- Egr1 (early growth response 1): acts upstream of or within, IMP PMID:22147266
- Eef2 (eukaryotic translation elongation factor 2): involved in, IEA
- Hmg20b (high mobility group 20B): acts upstream of or within, IMP PMID:22147266
- Gata4 (GATA binding protein 4): involved in, NAS PMID:21556048
- Emd (emerin): acts upstream of or within, IGI with Lemd2 PMID:19720741; IMP PMID:19720741
- Maff (Maf bZIP transcription factor F): acts upstream of or within, IMP PMID:22147266
- Lemd2 (LEM domain containing 2): acts upstream of or within, IMP PMID:19720741; ISO | involved in, IEA
- Sox11 (SRY (sex determining region Y)-box 11): acts upstream of or within, IMP PMID:20847309
- Btg2 (BTG anti-proliferation factor 2): acts upstream of or within, IMP PMID:22147266
- Cited2 (Cbp/p300-interacting transactivator, with Glu/Asp-rich carboxy-terminal domain, 2): acts upstream of or within, IMP PMID:22147266
- Dmrta2 (doublesex and mab-3 related transcription factor like family A2): acts upstream of or within, IMP PMID:22147266
- Myf6 (myogenic factor 6): acts upstream of or within, IMP PMID:22147266 | involved in, IBA
- Klhl41 (kelch-like 41): involved in, IDA PMID:22562206; IEA
- Atf3 (activating transcription factor 3): acts upstream of or within, IMP PMID:22147266
- Bcl9l (B cell CLL/lymphoma 9-like): acts upstream of or within, IGI with Bcl9 (results in acquisition of features of skeletal muscle myoblast) PMID:19699733; IGI with Wnt3a (results in acquisition of features of skeletal muscle myoblast) PMID:19699733
- Sap30 (Sin3A associated protein 30): acts upstream of or within, IMP PMID:22147266
- Vax1 (ventral anterior homeobox 1): acts upstream of or within, IMP PMID:22147266
- Myog (myogenin): involved in, IBA
- Egr2 (early growth response 2): acts upstream of or within, IMP PMID:22147266 | involved in, IMP PMID:11509834
- Heyl (hairy/enhancer-of-split related with YRPW motif-like): acts upstream of or within, IMP PMID:22147266
- Klf5 (Kruppel-like transcription factor 5): acts upstream of or within, IMP PMID:22147266
- Mylk2 (myosin, light polypeptide kinase 2, skeletal muscle): involved in, NAS PMID:21556048; IEA; ISO
- Nr4a1 (nuclear receptor subfamily 4, group A, member 1): acts upstream of or within, IMP PMID:22147266
- Wnt3a (WNT family member 3A): acts upstream of or within, IGI with Bcl9 (results in acquisition of features of skeletal muscle myoblast) PMID:19699733; IGI with Bcl9l (results in acquisition of features of skeletal muscle myoblast) PMID:19699733

Further genes annotated to more specific terms (14):
- B4galnt2 (beta-1,4-N-acetyl-galactosaminyl transferase 2)
- Cdon (cell adhesion associated, oncogene regulated)
- Col6a1 (collagen, type VI, alpha 1)
- Fkrp (fukutin related protein)
- Fktn (fukutin)
- Large1 (LARGE xylosyl- and glucuronyltransferase 1)
- Megf10 (multiple EGF-like-domains 10)
- Mstn (myostatin)
- Nfix (nuclear factor I/X)
- Pax7 (paired box 7)
- Ppif (peptidylprolyl isomerase F (cyclophilin F))
- Selenon (selenoprotein N)
- Six4 (sine oculis-related homeobox 4)
- Snhg15 (small nucleolar RNA host gene 15)
